Organism: Saccharomyces cerevisiae
Source: TFLink, small- and large-scale evidence

Targets (316):
KTI12, SMB1, SFM1, ICT1, NAT2, NOP19, SEC28, VMA8, MRT4, TAF6, HEM4, HIR2, HSP30, TIF3, GND1, RTP1, GYP6, GPX2, CCL1, RHO3, THG1, CDC21, APS2, TOP2, SRV2,
MAS1, SEC72, ELF1, FRE3, HST1, HRK1, NSA1, ATP11, RRG7, RPN10, CPR1, DYN3, GVP36, CET1, TYR1, RCY1, MRPL32, MOB1, CCE1, RPD3, ARG4, RPL22B, PFK27, SNX3, RFA2,
HRI1, GZF3, TRS20, ACK1, WHI2, PIN4, STP22, ENV9, MRPL9, TPT1, NOT5, FRT1, EXO1, GIR2, MSO1, SCS3, ESA1, BAT2, RPL13B, CAF20, GLE2, YRB1, GCD10, ADD66, TFB4,
VPS54, HIS2, KIN4, AGE2, PRE6, GCD6, ELP4, RPC25, CCS1, YRA2, SSU72, WTM2, CDC33, HPF1, MEX67, CBP3, ARO7, MRPL50, ADE1, APC2, RSC58, SVF1, MSC6, MTD1, YCK1,
LTP1, HIS3, MOT2, BRR1, FRE5, MAG2, ARO2, MSS1, OCA1, SAS2, DXO1, NMT1, NET1, YKT6, RPA49, PUP2, SEC8, RPL15B, TRM8, PRE9, SIC1, TIF34, CAP1, AFT2, ARP6,
RIB7, INO2, SPO20, YPK2, PAP2, NPA3, YAF9, RPN13, DAN1, EMP47, NOB1, ZDS1, LSM1, PRP46, RPT3, YVH1, YAP1802, DCR2, VPS24, NUP53, VPS71, INP53, YPT31, SAM4, DOT5,
MET14, BTS1, CAJ1, APM3, TPO2, TFB2, YTM1, KIN3, SPT15, MAK11, BBP1, VPS69, PRP45, CDC34, RAD23, ZIM17, SAM37, IDP3, TIF5, KRR1, TSC10, CTK2, SUC2, RNH202, SFT1,
SAF1, PLP2, RCF2, RCL1, MRX12, RPT1, SWI1, RHO5, SST2, DBP6, ATP23, RAM2, DDP1, VPH2, SGO1, MTF2, EAP1, ARG80, ETR1, CSL4, VPS1, YOX1, POP2, GIM5, AEP2,
RKI1, DUS1, DBP5, PHO5, ATC1, COG2, SCP1, RPS1B, STM1, RPS8B, CDC40, DAS2, HMS1, SUT2, VPS38, DBR1, VHR2, BUB3, OPY1, MRP51, NNF1, MNN9, BSC1, HIF1, CUP9,
NCP1, MKS1, RRP45, RPS4B, HAL1, POP5, VTH2, ARP9, AEP1, SUT1, GIS2, RTT109, GLR1, KIN1, ARP2, GOS1, RAS2, HEH2, YFH1, YAP1, UBC6, FOL2, PTR3, NDE1, AQR1,
MDY2, SSO2, POM34, STO1, CRP1, GTB1, MRX4, PTC7, TIP41, RFC4, TFA1, UFE1, TTI2, RFC5, HST3, COQ11, HCR1, TAF14, CDC12, CDC5, MED1, SEC22, SPC34, ETT1, MSN2,
PCL2, YRO2, RSP5, PDR17, MED11, IRA2, MRPL31, RRP7, JSN1, DSN1, ARI1, CDC31, SSA1, STP4, BER1, IDI1, NRG1, MTR10, RKM1, PCL1, ERG20, PEX25, ISU1, SED5, SLX5,
RBG2, DPB4, PPX1, EAF3, RIB5, MRPL36, PAN2, PRM4, CKS1, RPC34, CLN1, APM1, STB1, RHO2, TOS4, DBP8

Transcription factor: CUP1-2 (metallothionein CUP1-2)
